Organism: Rattus norvegicus
Source: Gene Ontology annotations
Aspect: biological process
Evidence codes: IEA electronic annotation; IEP expression pattern; ISO sequence orthology

Genes annotated directly (4):
- Keap1 (Kelch-like ECH-associated protein 1): involved in, IEP PMID:16978024
- Scly (selenocysteine lyase): acts upstream of or within, ISO | involved in, ISO
- Selenop (selenoprotein P): acts upstream of or within, ISO
- Sephs2 (selenophosphate synthetase 2): acts upstream of or within, ISO | involved in, ISO

Genes annotated directly: involved in, IEA; ISO (4):
- Eefsec (eukaryotic elongation factor, selenocysteine-tRNA-specific)
- Hnmt (histamine N-methyltransferase)
- Inmt (indolethylamine N-methyltransferase)
- Pstk (phosphoseryl-tRNA kinase)

Genes annotated directly: involved in, ISO (6):
- Cth (cystathionine gamma-lyase)
- Secisbp2 (SECIS binding protein 2)
- Sars1 (seryl-tRNA synthetase 1)
- Ahcy (adenosylhomocysteinase)
- Txnrd1 (thioredoxin reductase 1)
- Sepsecs (Sep (O-phosphoserine) tRNA:Sec (selenocysteine) tRNA synthase)

GO term: selenium compound metabolic process
The chemical reactions and pathways involving compounds that contain selenium, such as selenocysteine.
Identifier: GO:0001887
Synonyms: selenium compound metabolism; selenium metabolic process; selenium metabolism
Parent terms: is a metabolic process
